# Turner syndrome

Organism: Xenopus laevis
Source: Alliance of Genome Resources disease annotations
Evidence codes: IEA electronic annotation

A gonadal dysgenesis that is characterized by short stature and early loss of ovarian function resulting from ovarian hypofunction or premature ovarian failure and has material basis in one missing or structurally altered X chromosome.

Associated genes (4):
- igf1.S (insulin like growth factor 1 S homeolog): marker via orthology, IEA based on IGF1 (Hsa)
- vdr.S (vitamin D receptor S homeolog): implicated via orthology, IEA based on VDR (Hsa)
- igf1.L (insulin like growth factor 1 L homeolog): marker via orthology, IEA based on IGF1 (Hsa)
- vdr.L (vitamin D receptor L homeolog): implicated via orthology, IEA based on VDR (Hsa)

Identifier: DOID:3491
Synonyms: Bonnevie Ullrich syndrome; Gonadal Dysgenesis, 45,X; gonadal dysgenesis - Turner; karyotype 45, X; Monosomy X; monosomy X syndrome
Parent terms: is a gonadal dysgenesis; is a congenital heart disease; is a syndrome; is a Sex Chromosome Disorders of Sex Development
